# Acrodermatitis

Organism: Homo sapiens
Source: Harmonizome dataset DISEASES Text-mining Gene-Disease Association Evidence Scores 2025
Set type: disease
Association: gene-disease associations from automated text-mining of biomedical literature
Measurement: association by text-mining

Genes (75):
SLC39A4 IL36RN MKLN1 AP1S3 CARD14 YBX3 SLC39A10 SLC30A6 SLC30A7 SLC30A1 SLC30A5 SLC39A5 ERV3-1 ERVFRD-1 SLC39A13 SLC39A7 ERVW-1 IL36R SLC39A11 RHOBTB2 SLC39A1 SLC30A2 SLC39A9 SLC30A4 MFAP3
SLC39A8 SLC39A6 SLC39A14 CXCL13 SLC39A3 CYP26A1 DCN CLPX SLC30A9 MAPK1 IL17A DSG1 GPR39 CD4 CFHR1 TNF IFNG ENPP3 SLC39A12 SPINK5 DSG3 CFHR2 ALB NLRP1 YBX1
MT1E SLC30A3 C3 BCKDHB IL6 BCKDHA IL1B TMC8 CRP MPZL3 C4A PLD4 KRT1 ASPRV1 RFNG ITM2A HLCS TBX22 CD8A ITGA10 C4B CENPV CXCL1 CXCL10 CXCL6
